Organism: Homo sapiens
Source: Enrichr library UK Biobank GWAS v1
Set type: genes mapped to variants associated with a trait
Resource: https://www.ukbiobank.ac.uk/tag/gwas/

Genes (9):
- FADS1 (fatty acid desaturase 1)
- WNT3 (Wnt family member 3)
- CRHR1 (corticotropin releasing hormone receptor 1)
- TNRC6C (trinucleotide repeat containing adaptor 6C)
- MAN1A2 (mannosidase alpha class 1A member 2)
- ARL17B (ARF like GTPase 17B)
- KCND3 (potassium voltage-gated channel subfamily D member 3)
- WNT4 (Wnt family member 4)
- CADM2 (cell adhesion molecule 2)

Set: Number of live births 2734
